positive regulation of RNA polymerase II transcription preinitiation complex assembly
Drosophila melanogaster, Gene Ontology annotations

Any process that activates or increases the frequency, rate or extent of RNA polymerase II transcriptional preinitiation complex assembly.

Identifier: GO:0045899
Synonyms: positive regulation of RNA polymerase II transcriptional pre-initiation complex assembly; positive regulation of RNA polymerase II transcriptional pre-initiation complex biosynthesis; positive regulation of RNA polymerase II transcriptional preinitiation complex assembly; positive regulation of RNA polymerase II transcriptional preinitiation complex formation; up regulation of RNA polymerase II transcriptional preinitiation complex assembly; up-regulation of RNA polymerase II transcriptional preinitiation complex assembly
Parent terms: is a positive regulation of protein-containing complex assembly; is a regulation of RNA polymerase II transcription preinitiation complex assembly; is a positive regulation of transcription initiation by RNA polymerase II
Regulates: positively regulates RNA polymerase II preinitiation complex assembly
Aspect: biological process
Evidence codes: IBA biological aspect of ancestor

Genes annotated directly (3):
- Rpt4 (Regulatory particle triple-A ATPase 4): involved in, IBA
- Rpt4R (Regulatory particle triple-A ATPase 4-related): involved in, IBA
- Ssb-c31a (Single stranded-binding protein c31A): involved in, IBA
